mitotic centrosome separation
Canis lupus familiaris, Gene Ontology annotations

Separation of duplicated centrosome components at the beginning of mitosis. The centriole pair within each centrosome becomes part of a separate microtubule organizing center that nucleates a radial array of microtubules called an aster. The two asters move to opposite sides of the nucleus to form the two poles of the mitotic spindle.

Identifier: GO:0007100
Parent terms: is a centrosome separation; is a mitotic cell cycle process; part of mitotic nuclear division
Aspect: biological process
Evidence codes: IBA biological aspect of ancestor; IEA electronic annotation

Genes annotated directly (1):
- NDEL1 (nudE neurodevelopment protein 1 like 1): involved in, IBA; IEA

Genes annotated directly: involved in, IEA (4):
NDE1, AURKA, NUP62, A0A8I3P4P5
